Organism: Danio rerio
Source: Gene Ontology annotations
Aspect: biological process
Evidence codes: ISS sequence or structural similarity

Genes annotated directly (1):
- znf703 (zinc finger protein 703): involved in, ISS

GO term: adherens junction assembly
The aggregation, arrangement and bonding together of a set of components to form an adherens junction. An adherens junction is a cell-cell junction composed of the epithelial cadherin-catenin complex at which the cytoplasmic face of the plasma membrane is attached to actin filaments.
Identifier: GO:0034333
Synonyms: adherens junction formation
Parent terms: is a cell-cell junction assembly; is a adherens junction organization
